Dasyprocta punctata: curated Gene Ontology annotations
Source: UniProt-GOA
Evidence codes: ISS sequence or structural similarity

extracellular exosome (cellular component, GO:0070062)
- APOE (Apolipoprotein E): located in, ISS

extracellular region (cellular component, GO:0005576)
- APOE: located in, ISS

extracellular vesicle (cellular component, GO:1903561)
- APOE: located in, ISS

multivesicular body, internal vesicle (cellular component, GO:0097487)
- APOE: located in, ISS

melanosome organization (biological process, GO:0032438)
- APOE: involved in, ISS
